LINC02357
Homo sapiens, Enrichr library lncHUB lncRNA Co-Expression

Set type: genes whose expression correlates most with the named gene across public RNA-seq samples
Resource: https://amp.pharm.mssm.edu/lnchub/

Genes (100):
- NKG7 (natural killer cell granule protein 7)
- ZBTB32 (zinc finger and BTB domain containing 32)
- BORCS8-MEF2B (BORCS8-MEF2B readthrough)
- PLA2G2D (phospholipase A2 group IID)
- EBI3 (Epstein-Barr virus induced 3)
- DNAJC5B (DnaJ heat shock protein family (Hsp40) member C5 beta)
- ZC3H12D (zinc finger CCCH-type containing 12D)
- BATF3 (basic leucine zipper ATF-like transcription factor 3)
- MCOLN2 (mucolipin TRP cation channel 2)
- CCL22 (C-C motif chemokine ligand 22)
- CLECL1 (C-type lectin like 1)
- RGS19 (regulator of G protein signaling 19)
- CLEC17A (C-type lectin domain containing 17A)
- SERPINA9 (serpin family A member 9)
- CD72 (CD72 molecule)
- TIPE2 (TNF alpha induced protein 8 like 2)
- LIMD2 (LIM domain containing 2)
- DTX1 (deltex E3 ubiquitin ligase 1)
- NLRP11 (NLR family pyrin domain containing 11)
- NCF1 (neutrophil cytosolic factor 1)
- WAS (WASP actin nucleation promoting factor)
- CD79A (CD79a molecule)
- CXCR5 (C-X-C motif chemokine receptor 5)
- LTA (lymphotoxin alpha)
- ST20 (suppressor of tumorigenicity 20)
- CD19 (CD19 molecule)
- RHOG (ras homolog family member G)
- SNX11 (sorting nexin 11)
- CD83 (CD83 molecule)
- TNFRSF13B (TNF receptor superfamily member 13B)
- BCL2A1 (BCL2 related protein A1)
- C11orf98 (chromosome 11 open reading frame 98)
- TNFRSF13C (TNF receptor superfamily member 13C)
- LPXN (leupaxin)
- CD80 (CD80 molecule)
- FCRL2 (Fc receptor like 2)
- HCST (hematopoietic cell signal transducer)
- GZMH (granzyme H)
- PTTG2 (pituitary tumor-transforming 2)
- DTNBP1 (dystrobrevin binding protein 1)
- EED (embryonic ectoderm development)
- CENPM (centromere protein M)
- MRPL11 (mitochondrial ribosomal protein L11)
- POU2F2 (POU class 2 homeobox 2)
- APOBEC3H (apolipoprotein B mRNA editing enzyme catalytic subunit 3H)
- GNGT2 (G protein subunit gamma transducin 2)
- LSM6 (LSM6 homolog, U6 small nuclear RNA and mRNA degradation associated)
- RPS19 (ribosomal protein S19)
- TNFRSF17 (TNF receptor superfamily member 17)
- ISG20 (interferon stimulated exonuclease gene 20)
- VPREB3 (V-set pre-B cell surrogate light chain 3)
- NR1H3 (nuclear receptor subfamily 1 group H member 3)
- IFI30 (IFI30 lysosomal thiol reductase)
- PCED1B (PC-esterase domain containing 1B)
- IL21R (interleukin 21 receptor)
- NECAP2 (NECAP endocytosis associated 2)
- NFKBIE (NFKB inhibitor epsilon)
- IGFLR1 (IGF like family receptor 1)
- IKBKE (inhibitor of nuclear factor kappa B kinase subunit epsilon)
- HLA-DRB1 (major histocompatibility complex, class II, DR beta 1)
- HCLS1 (hematopoietic cell-specific Lyn substrate 1)
- RGS13 (regulator of G protein signaling 13)
- BATF (basic leucine zipper ATF-like transcription factor)
- SHLD1 (shieldin complex subunit 1)
- RELB (RELB proto-oncogene, NF-kB subunit)
- SH2B2 (SH2B adaptor protein 2)
- ZNF581 (zinc finger protein 581)
- CORO1A (coronin 1A)
- SHISAL2A (shisa like 2A)
- MTMR14 (myotubularin related protein 14)
- FCRL3 (Fc receptor like 3)
- POU2AF1 (POU class 2 homeobox associating factor 1)
- IL12RB1 (interleukin 12 receptor subunit beta 1)
- CD40 (CD40 molecule)
- SP140 (SP140 nuclear body protein)
- BACC1 (BPTF associated chromatin complex component 1)
- LYRM4 (LYR motif containing 4)
- TLR9 (toll like receptor 9)
- CLEC4E (C-type lectin domain family 4 member E)
- CD27 (CD27 molecule)
- SLC25A19 (solute carrier family 25 member 19)
- IL40 (interleukin 40)
- LILRB4 (leukocyte immunoglobulin like receptor B4)
- SH2D2A (SH2 domain containing 2A)
- CD79B (CD79b molecule)
- PSMB9 (proteasome 20S subunit beta 9)
- MFSD2B (MFSD2 lysolipid transporter B, sphingolipid)
- HLA-DOB (major histocompatibility complex, class II, DO beta)
- COMMD1 (copper metabolism domain containing 1)
- SLAMF8 (SLAM family member 8)
- MEF2B (myocyte enhancer factor 2B)
- MAP4K1 (mitogen-activated protein kinase kinase kinase kinase 1)
- ZC2HC1B (zinc finger C2HC-type containing 1B)
- SPMIP7 (sperm microtubule inner protein 7)
- BLK (BLK proto-oncogene, Src family tyrosine kinase)
- P2RX5 (purinergic receptor P2X 5)
- CD48 (CD48 molecule)
- TSLIG1 (tRNA splicing ligase complex subunit 1)
- GEMIN7 (gem nuclear organelle associated protein 7)
- PTPRCAP (protein tyrosine phosphatase receptor type C associated protein)
